microRNA set: GO0048514 blood vessel morphogenesis
Species: Rattus norvegicus
Database: miEAA, miRWalk GO mature

microRNAs (2):
- rno-miR-214-3p
- rno-miR-1-3p
